Abnormal B Cell Activation MP:0008217
Mus musculus, Enrichr library MGI Mammalian Phenotype Level 4 2024

Set type: genes associated with a phenotype
Resource: http://www.informatics.jax.org/

Genes (32):
Il2rb, Tnfaip8l2, Skap2, Cd79b, LILRA3, Ikzf1, Dusp22, Lat, Orai1, Rras2, Ptpn22, Dapp1, Fas, Cd22, Ticam1, Cd72, Il12rb2, Blnk, Cr2, Tnfrsf13b, Btk, Pfdn1, Irf4, Lig4, Apoe,
Ptprc, Lyn, Bcl2, Cd79a, Ighm, Ccr7, Map3k14
